Gene set: PMC5100803-hyp-68-1424-s001.docx-16-Top Genes Up-Regulated
Species: Homo sapiens
Database: Enrichr library Rummagene signatures
Study: PMC5100803
Set type: gene sets mined from supplementary tables of open-access papers
Resource: https://rummagene.com/

Labelled up (19):
- ACSS3 (acyl-CoA synthetase short chain family member 3)
- ADGRL3 (adhesion G protein-coupled receptor L3)
- BEX1 (brain expressed X-linked 1)
- BEX2 (brain expressed X-linked 2)
- CA2 (carbonic anhydrase 2)
- CFI (complement factor I)
- EDNRB (endothelin receptor type B)
- FCGR3A (Fc gamma receptor IIIa)
- FCGR3B (Fc gamma receptor IIIb)
- HTR2B (5-hydroxytryptamine receptor 2B)
- KIAA1549L (KIAA1549 like)
- KLHL4 (kelch like family member 4)
- MYOM1 (myomesin 1)
- NEFM (neurofilament medium chain)
- NETO2 (neuropilin and tolloid like 2)
- PTPRZ1 (protein tyrosine phosphatase receptor type Z1)
- SLC35F1 (solute carrier family 35 member F1)
- TNFSF10 (TNF superfamily member 10)
- VPREB3 (V-set pre-B cell surrogate light chain 3)
